Organism: Rattus norvegicus
Source: Gene Ontology annotations
Aspect: cellular component
Evidence codes: IBA biological aspect of ancestor; IDA direct assay; IEA electronic annotation; ISO sequence orthology; ISS sequence or structural similarity

Genes annotated directly (10):
- Pals1 (protein associated with LIN7 1, MAGUK p55 family member): located in, IEA; ISO
- Mag (myelin-associated glycoprotein): located in, IDA PMID:12838505; IEA; ISO
- Ncmap (noncompact myelin associated protein): is active in, IBA | located in, IDA PMID:18650334; IEA
- Akr1b1 (aldo-keto reductase family 1 member B1): located in, IDA PMID:1650113
- Myoc (myocilin): located in, IDA PMID:12838505
- Prkci (protein kinase C, iota): located in, IEA; ISO
- Cldn5 (claudin 5): located in, IDA PMID:12403818
- Cldn19 (claudin 19): located in, IEA; ISO
- Sirt2 (sirtuin 2): located in, IDA PMID:21949390; ISS; IEA; ISO
- Mal (mal, T-cell differentiation protein): located in, IDA PMID:12153479

Genes annotated directly: located in, ISO (7):
Anxa2 Pard3 Mpdz Jam3 Pten Marveld2 Cdh1

GO term: Schmidt-Lanterman incisure
Regions within compact myelin in which the cytoplasmic faces of the enveloping myelin sheath are not tightly juxtaposed, and include cytoplasm from the cell responsible for making the myelin. Schmidt-Lanterman incisures occur in the compact myelin internode, while lateral loops are analogous structures found in the paranodal region adjacent to the nodes of Ranvier.
Identifier: GO:0043220
Synonyms: Schmidt-Lanterman cleft
Parent terms: is a cellular anatomical structure; part of compact myelin
